# GO0043425 bhlh transcription factor binding

Organism: Rattus norvegicus
Source: miEAA, miRWalk GO mature

microRNAs (2):
rno-miR-199a-5p, rno-miR-31a-5p
